# acromegaly

Organism: Drosophila melanogaster
Source: Alliance of Genome Resources disease annotations
Evidence codes: IEA electronic annotation

A disease of metabolism that has material basis in excessive growth hormone production which results in enlargement located in limb.

Associated genes (1):
- tau (tau): implicated via orthology, IEA based on Mapt (Rno)

Identifier: DOID:2449
Synonyms: Inappropriate GH Secretion Syndrome (Acromegaly); Inappropriate Growth Hormone Secretion Syndrome (Acromegaly); somatotropin hypersecretion syndrome (acromegaly); somatotropin hypersecretion syndromes (acromegaly)
Parent terms: is a hyperpituitarism; is a Endocrine Bone Diseases
